Therapeutic Target Database, literature-reported target

Drugs by highest clinical status
Investigative: ZL006 (disrupter)

Function: Functions as a novel molecular target to modulate conditioned fear: relevance to PTSD.
Synonyms: Disks large homolog 4-Constitutive NOS interaction
Gene: DLG4-NOS1
Target: PSD95-nNOS interaction (PSD95-nNOS PPI)
